Organism: Mus musculus
Source: Alliance of Genome Resources disease annotations
Evidence codes: IEA electronic annotation; TAS traceable author statement

Associated genes (4):
- Cyp1b1 (cytochrome P450, family 1, subfamily b, polypeptide 1): implicated, TAS (Cyp1b1<tm1Gonz>) PMID:12624268 | implicated via orthology, IEA based on CYP1B1 (Hsa)
- Foxc1 (forkhead box C1): implicated, TAS (Foxc1<tm1Blh>) PMID:12624268
- Lrp2 (low density lipoprotein receptor-related protein 2): implicated via orthology, IEA based on lrp2a (Dre)
- Tyr (tyrosinase): implicated, TAS (Tyr<c-2J>) PMID:12624268

Disease: buphthalmos
A hydrophthalmos characterized by early onset glaucoma in one or both eyes with elevated intraocular pressure, increased corneal diameter, and swelling of the globe and has symptom early vision loss, photophobia, blepharospasm, tearing, increased corneal diameter, increased corneal thickness, and enlarged globe. Buphthalmos is caused by severe congenital defects of the trabecular meshwork and anterior chamber angle that block aqueous outflow and raises intraocular pressure, leading to optic nerve atrophy and early vision loss.
Identifier: DOID:11211
Synonyms: GLAUCOMA 3A; GLC3; GLC3A; primary congenital glaucoma 3, A; primary congenital glaucoma 3A; simple buphthalmos
Parent terms: is a primary congenital glaucoma; is a hydrophthalmos
